microRNA set: C15orf57
Species: Homo sapiens
Database: miEAA, NPInter mature

microRNAs (11):
- hsa-miR-761
- hsa-miR-1321
- hsa-miR-24-2-5p
- hsa-miR-1468-5p
- hsa-miR-494-3p
- hsa-miR-1267
- hsa-miR-4261
- hsa-miR-561-3p
- hsa-miR-4270
- hsa-miR-149-3p
- hsa-miR-875-3p
